cellular response to alkaline pH
Sus scrofa, Gene Ontology annotations

Any process that results in a change in state or activity of a cell (in terms of movement, secretion, enzyme production, gene expression, etc.) as a result of a pH stimulus with pH > 7. pH is a measure of the acidity or basicity of an aqueous solution.

Identifier: GO:0071469
Synonyms: cellular response to basic pH
Parent terms: is a response to alkaline pH; is a cellular response to pH
Aspect: biological process
Evidence codes: IEA electronic annotation

Genes annotated directly (1):
- INSRR (insulin receptor related receptor): involved in, IEA
